Relations of Homo sapiens TMEM74B in curated interaction databases, through Pathway Commons

TMEM74B interacts with ABL1 (IntAct) [PMID 17474147]; DDX39A (BioGRID) [PMID 32393512].